Organism: Mus musculus
Source: Mouse Genome Informatics, Mammalian Phenotype annotations of single-gene genotypes

Genes whose perturbation gives this phenotype (2):
- Kit (Kit proto-oncogene receptor tyrosine kinase): Kit<tm2Bsm>/Kit<+> PMID:12754375; Kit<tm1Bpr>/Kit<tm1Bpr> PMID:16061643; Kit<tm1Bpr>/Kit<+> PMID:16061643; 2 more
- Cdkn2a (cyclin dependent kinase inhibitor 2A): Cdkn2a<tm1(GFP)Cjs>/Cdkn2a<tm1(GFP)Cjs> PMID:14665695

Phenotype: increased gastrointestinal stromal tumor incidence
higher than normal incidence of non-epithelial, mesenchymal tumors of the gastrointestinal tract, thought to originate from the interstitial cells of Cajal, the pacemaker cells that regulate peristalsis in the digestive tract; approximately 70% of GISTs develop in the stomach, 20% in the small intestine, and less than 10% in the esophagus, colon, and rectum; GISTs are tumors of connective tissue, i.e. sarcomas, account for 1-3% of all gastrointestinal malignancies in human, and are typically more cellular than other gastrointestinal sarcomas
Identifier: MP:0009515
Synonyms: increased gastrointestinal stromal tumour incidence
Parent terms: is a increased gastrointestinal tumor incidence
